Organism: Homo sapiens
Source: CellMarker 2.0
Tissue: Lymph
Condition: Chronic Lymphocytic Leukemia

Marker genes (2):
- Traf2DN: experiment (PMID 33912159)
- BCL2 (BCL2 apoptosis regulator): experiment (PMID 33912159)

Cell type: Cancer cell, Lymph, Chronic Lymphocytic Leukemia
Cell Ontology: CL:0001064
Papers: TNF-Receptor Associated Factor (TRAF)-2 deficiency cooperates with B cell lymphoma (BCL)-2 in promoting CLL/SLL in mice by specifically enforcing marginal zone (MZ) B cell differentiation and rendering B cells independent of BAFF for survival. In this report, we have performed the sequencing of the IGHV-D-J rearrangements of B cell clones from the Traf2DN/BCL2-tg mice with CLL/SLL. Frontiers in immunology 2021 (PMID 33912159)
